# hsa-miR-3960

Organism: Homo sapiens
Source: Enrichr library TargetScan microRNA 2017
Set type: predicted targets of a microRNA
Resource: http://www.targetscan.org/

Genes (471):
ACO2, ADAMTS10, ADAMTSL2, ADAP1, ADCY1, ADD1, AGAP1, AGAP3, AHRR, ALKBH5, ANAPC2, ANK1, ANKRD23, AP2A2, AP5Z1, APOA1, ARAP1, ARC, ARHGEF18, ARHGEF4, ARK2C, ARL2BP, ARRB1, ASB7, ASCL4,
ASPNAT, ATN1, ATP11A, ATP2A3, ATP6V0C, ATP6V0E2, ATP6V1B1, B3GALT6, BAHCC1, BAHD1, BAIAP2, BANP, BICD2, BICRA, BRSK2, BSG, BTBD3, C10orf55, C10orf95, C11orf96, C14orf119, CABP7, CACNA1I, CACNA2D2, CACNG7,
CALN1, CAMK2N2, CARM1, CBFA2T3, CBLN1, CCDC106, CCDC183, CCM2L, CCNP, CD209, CDA, CDHR5, CDK5R2, CELF4, CEP170B, CERS1, CES3, CFAP20, CHST8, CITED2, CLASP1, CLIP2, CLPTM1, CLYBL, CNTN2,
COL26A1, COL6A2, CORO1B, CORO7-PAM16, COTL1, CPLX1, CRKL, CSAG2, CSAG3, CSK, CTC1, CTDP1, CTDSP1, CYTH2, DCUN1D2, DEXI, DGKD, DIDO1, DIRAS1, DLGAP1, DLGAP4, DLX2, DMAC2, DNAJC11, DNAJC16,
DNM2, DOT1L, DPYSL4, DPYSL5, DSCAML1, DUSP8, EGR3, EGR4, EHBP1L1, EHMT1, ELP3, EMC10, EMILIN1, EMILIN2, EN1, ENDOV, ENTREP2, EXTL1, EXTL3, FAAP20, FAM110D, FAM43B, FASN, FBXL16, FBXL18,
FETUB, FGF18, FIGNL2, FMNL1, FNBP1, FOXF1, FOXK2, FOXL2, FOXP4, FXYD1, FZR1, G6PD, GAA, GABRA4, GALNT2, GALNT9, GATA6, GDF6, GET4, GJD3, GNAI2, GNG7, GON4L, GOSR1, GPAT4,
GPC1, GPR88, GPRIN1, GRB7, GREM2, GRK2, GRK6, GSPT1, GTSE1, H2AC25, H2AX, H4C14, H4C15, HCN2, HIC2, HK3, HMX2, HOXB13, HOXB5, HOXB8, HOXD3, HPS4, HRH4, HSF4, HUS1,
HUWE1, IER2, ILRUN, ING5, INS, IP6K1, IQSEC1, ISL2, ISLR2, ISY1-RAB43, ITPRIPL2, JAG1, JAKMIP3, JUNB, KANK2, KATNIP, KDM4B, KMT2A, KREMEN2, KRT86, L1CAM, LBX1, LBX2, LCN10, LEMD2,
LENG8, LIFR, LIPE, LPCAT1, LRATD1, LRFN1, LRFN4, LRP12, LRRC4B, LTBR, LY9, MACROH2A2, MAFK, MAN1C1, MAP1LC3B, MAP2K7, MAPK8IP3, MAPKBP1, MARVELD1, MELTF, MGAT4B, MIB2, MICAL3, MID1IP1, MIDN,
MIF, MIIP, MLLT1, MMP17, MMP25, MNX1, MOB3A, MRPL43, MRTFA, MSI1, MTA1, MTSS2, MTUS2, MVB12B, MYLK2, MYO1G, NANOS1, NAT16, NCLN, NCOA1, NDOR1, NDUFS7, NELFA, NEO1, NEUROG1,
NFIA, NFIX, NFYA, NMNAT2, NPAS4, NR2C2, NRARP, NRG2, NSMF, NTN1, NTNG2, NTSR1, NUDT4, ORAI2, OSR2, OTP, OTUD6A, PACSIN2, PAM16, PANX2, PARP10, PAX2, PCBD1, PCDHA1, PCDHA10,
PCDHA11, PCDHA12, PCDHA13, PCDHA2, PCDHA3, PCDHA4, PCDHA5, PCDHA6, PCDHA7, PCDHA8, PCDHA9, PCDHAC1, PCDHAC2, PCGF3, PCYT2, PDCD1, PDLIM4, PDXK, PDZD4, PGLS, PHC3, PHLDA2, PHLDB1, PHOSPHO1, PICK1,
PIK3R2, PIM3, PIP5K1C, PITX1, PKD1, PLIN1, PLIN4, PLLP, PLSCR3, PLVAP, PLXNA1, POU3F1, PPFIA3, PPP1R13B, PPP2R2D, PPP2R3B, PRDM12, PRELP, PRKAG2, PRKAR1B, PRKCG, PRR29, PRR34, PRRG2, PSAPL1,
PTPRS, QRICH2, RAB11FIP3, RAB43, RAI1, RALBP1, RASD1, RBPMS2, REXO1L1P, RFT1, RFX1, RGS19, RGS6, RNF40, RPL27A, RPRML, RTL6, RTL8A, RTL8B, RTN2, RUBCN, RUNX1, RXRA, RXRB, SBK1,
SCAMP4, SCGB3A1, SCLY, SCRT1, SDC1, SDF4, SEPTIN6, SGTA, SH3GLB2, SHISA9, SHOX, SIDT1, SIM2, SIPA1L3, SKI, SLC11A1, SLC12A5, SLC25A34, SLC25A4, SLC26A1, SLC29A4, SLC2A4RG, SLC32A1, SLC35E2A, SLC35E2B,
SLC39A8, SLC43A2, SLC45A4, SLC6A1, SLC7A8, SLC9A3, SMARCA4, SORBS2, SOX11, SP4, SPATA24, SPATA33, SPATC1L, SPSB1, SPSB4, SPTB, SPTBN4, SRF, SSTR1, SSTR5, ST3GAL2, STARD10, STEAP2, STIP1, STK11,
SUFU, SUN2, SYNGR1, TAF5L, TAPBP, TBC1D17, TBL1X, TBR1, TENT4A, TFAP2A, TFDP2, THOP1, TLR6, TMEM150C, TMEM184A, TMEM185B, TMEM201, TMEM92, TMUB1, TNFRSF11A, TNS4, TOR4A, TRA2B, TRAF3, TRIM14,
TRIM56, TRIM6, TRMT2B, TRMT5, TRPM7, TSPAN10, TSPAN33, TSPYL2, TTBK1, TTYH3, TXNRD2, UBALD1, UBE2I, UBE2O, UBE4B, UNK, USF2, USP2, USP20, USP22, VGF, VMO1, VOPP1, VPREB1, WDR1,
WDR45B, WNT6, WSCD1, WWP2, XKR7, ZBTB7B, ZC3H4, ZC3H7B, ZCCHC14, ZDHHC8, ZFP41, ZNF208, ZNF414, ZNF423, ZNF467, ZNF490, ZNF579, ZNF747, ZNF777, ZNF787, ZZEF1
